PD086044
Homo sapiens, Probes & Drugs

Targets (18):
- HKDC1 (hexokinase domain containing 1): biochemical pActivity 5.25
- FFP: biochemical pActivity 4.65
- TGR: biochemical pActivity 5.0
- NPSR1 (neuropeptide S receptor 1): biochemical pActivity 4.9
- MCL1 (MCL1 apoptosis regulator, BCL2 family member): biochemical pActivity 5.33
- APBA1 (amyloid beta precursor protein binding family A member 1): biochemical pActivity 4.77
- CACNA1B (calcium voltage-gated channel subunit alpha1 B): biochemical pActivity 4.77
- L3MBTL1 (L3MBTL histone methyl-lysine binding protein 1): biochemical pActivity 6.0
- ERVW-1 (endogenous retrovirus group W member 1, envelope): biochemical pActivity 5.08
- USP2 (ubiquitin specific peptidase 2): biochemical pActivity 5.0
- MEN1 (menin 1): biochemical pActivity 5.12
- GLMU: biochemical pActivity 4.03
- KMT2A (lysine methyltransferase 2A): biochemical pActivity 5.12
- POLB (DNA polymerase beta): biochemical pActivity 6.2
- RORC (RAR related orphan receptor C): biochemical pActivity 4.8
- PTPN11 (protein tyrosine phosphatase non-receptor type 11): biochemical pActivity 5.0
- FBXO3 (F-box protein 3): biochemical pActivity 4.45
- BLM (BLM RecQ like helicase): biochemical pActivity 5.2
